Organism: Mus musculus
Source: MSigDB 2026.2.Mm, GO biological process

Members (90):
Txn1, Cygb, Park7, Ptges, Gstm5, Sod1, Ptgs2, Gstk1, Atp7a, Gsr, Duox2, Alox5ap, Ubiad1, Prdx2, Mgst2, Txndc2, Nqo1, Cp, Prdx3, Nos3, Txnrd2, Srxn1, Prdx6, Ambp, Gch1,
Apom, Gstt1, Txnrd3, Cat, Hbb-bs, Mgst1, Lpo, Nxn, Gpx7, Gsto1, Sesn2, Mt3, Apoe, Ccs, Sod3, Mpo, Sesn1, Fbln5, Gpx5, Dhfr, Cd36, Gstp1, Gpx2, Gstp2, Nnt,
Ltc4s, Sod2, Clic1, Gpx3, Gstt2, Selenos, Selenot, Hba-a1, Gsta1, Fancc, Gstp3, Tpo, Fabp1, Txndc17, Prdx6b, Hbb-bh2, Gsto2, Pxdn, Ptgs1, Epx, Upk3bl, Prdx1, Atox1, Prdx4, Gpx6,
Apoa4, Gsta2, Prdx5, Txnrd1, Gpx4, Gsta5, Gpx1, Gstm7, Gpx8, Trp53inp1, Nfe2l2, Prxl2a, Gsta3, Mb, Mgst3

Set: GOBP_CELLULAR_OXIDANT_DETOXIFICATION
cellular oxidant detoxification
Exact source: GO:0098869
